Gene list: Goiter
Species: Homo sapiens
Database: Harmonizome dataset HuGE Navigator Gene-Phenotype Associations
Description: A thyroid gland disease that involves an abnormal enlargement of the thyroid gland. (Human Disease Ontology, DOID_12176)
Set type: phenotype
Association: gene-phenotype associations by automated GWAS curation
Measurement: genetic association by text-mining

Genes (16):
BRAF, C4A, CAPZB, CRB1, FGF7, FOXI1, HLA-DQB1, HLA-DRB1, IL13, IL5, IL6, KCNJ10, LRPAP1, SLC26A4, SLC6A4, TSHR
